CNPPD1
Homo sapiens, miEAA, miRTarBase mature

microRNAs (4):
- hsa-miR-150-5p
- hsa-miR-155-5p
- hsa-miR-186-3p
- hsa-miR-5700
